Relations of Homo sapiens SLC18A1 in MSigDB transcription factor motif sets, through Pathway Commons

SLC18A1 has its expression controlled by AR; GATA1; GATA6; ZEB1.